Organism: Homo sapiens
Source: Harmonizome dataset GO Biological Process Annotations
Set type: biological process
Association: gene-biological process associations from curated gene annotations
Measurement: association by literature curation

Genes (7):
BAD, BCL2L11, F2RL1, FCER2, IFNG, NOS2, P2RX7

Gene list: regulation of killing of cells of other organism
Any process that modulates the frequency, rate or extent of the killing by an organism of cells in another organism. (Gene Ontology, GO_0051709)
Link: http://amigo.geneontology.org/amigo/term/GO:0051709
